Organism: Homo sapiens
Source: miEAA, NPInter precursor

microRNAs (1):
hsa-mir-222

microRNA set: NONHSAG012727
